increased circulating glucose level
Mus musculus (genes given as human orthologs), Harmonizome dataset MPO Gene-Phenotype Associations

greater than the normal concentration in the blood of this major monosaccharide of the body; it is an important energy source (Mammalian Phenotype Ontology, MP_0005559)

Link: http://www.informatics.jax.org/searches/Phat.cgi?id=MP:0005559
Set type: phenotype
Association: gene-phenotype associations from phenotyping studies of knockout mice
Measurement: association by various assays depending on phenotype

Genes (204):
FGF21, NOCT, KDM3A, KMT2B, PREX2, TBKBP1, GPI, F10, ADRA1B, COL5A3, AGAP2, TCF7L2, HPRT1, CRTC1, MAPKAPK2, LPIN1, CTSV, CPT1C, VTCN1, HTR2C, BBS5, NOS3, GPER1, GLP1R, INSR,
ADORA2B, PDCD1LG2, ERO1B, PFKM, NCOR2, ITGB2, ADIPOQ, ATN1, SIRT3, TBX19, STEAP3, SEC61A1, IL6, P2RX6, SLC27A5, SLC25A4, GPRC6A, CACNA1E, CEBPA, CCL13, GPR26, GPR39, GPR12, RPS6KB1, SLC2A2,
RARRES2, NCOA3, GHR, MC4R, TLR3, BGLAP, RAPGEF3, GNAS, PRKAA2, LDLR, DDR2, RIMS2, AGPAT2, OSMR, SLC2A4, P2RY13, BSCL2, LIPE, IDE, TRH, NUAK2, ANGPTL6, GLIS3, CDH23, ICAM1,
IRS2, ALMS1, DNAJC19, GIPR, MGMT, ESR1, CYB5R4, CAV1, CSF2, FGL1, NCOA5, FFAR4, SIM1, SERPINE1, PDX1, FFAR1, AGER, GCKR, NAGK, STXBP3, PPARG, ONECUT1, PPM1L, PIK3CB, EIF2AK3,
NRCAM, MTARC2, SQSTM1, POMC, TGM2, ILDR2, SYK, FTO, TERF2IP, MGAT4A, ABCC8, DNAJC3, ALX3, NPBWR1, NR1I3, NPY1R, CTSS, GCK, CLOCK, BBS4, SLC30A8, BBS12, WRN, PARG, IL4,
CD33, CYP19A1, FOXO1, IGFBP3, CTSB, HRH3, ESR2, CINP, CTHRC1, NKX2-2, RBM4, INSL5, SLX4, RNF183, DNAJC5G, RNASE10, CXCR3, KISS1R, RPH3AL, PRKCI, LEPR, RGS10, CORT, NEUROD1, AKT2,
THRA, GTPBP2, NEUROG3, MIR375, RBM4B, PLSCR3, MLXIPL, MYD88, BMP4, MACROD2, PRLHR, STK11, CPE, PCK1, HNF1A, ASIP, SIDT2, APOC3, PRADC1, PTTG1, CRH, NPY6RP, RPS6KA3, STAT3, LEP,
CDK4, SLC9B2, CCDC80, MPG, BAD, GCG, MYO7A, STEAP4, CREBBP, SOCS2, HMGN3, GAD2, CEP19, INS, NMU, PRKDC, MAFA, WFS1, ADIPOR2, ADIPOR1, SH2B1, CTF1, HERPUD1, SGMS1, TBC1D4,
TRHR, WDTC1, OCA2, SCTR
